MP_CARDIAC_INTERSTITIAL_FIBROSIS
Mus musculus, MSigDB 2026.2.Mm, Mammalian Phenotype Ontology

formation of fibrous tissue within the interstices of the heart as a result of repair or a reactive process

Exact source: MP:0005608

Members (52):
Aars1, Ace2, Adamtsl2, Agtr1a, Akap13, Asxl2, Atp13a3, Atp2a2, Bcl6, Cap2, Chchd10, Cmya5, Csrp3, Ctsl, Des, Dnm1l, Fbxw5, Gas2l3, Hey2, Ighmbp2, Lama4, Lmna, mt-Co1, Mybpc3, Myh10,
Myh6, Mylk3, Mypn, Nek6, Nono, Nox4, Npr1, Npy1r, Opa3, Plat, Plau, Ppp3r1, Raf1, Slc2a4, Slc4a1, Slc8a1, Sos1, Tbc1d25, Tlr2, Tnnc1, Tnni3, Tnnt2, Ttn, Uvrag, Wrn,
Xirp1, Zmpste24
